microRNA set: mir-137
Organism: Rattus norvegicus
Source: miEAA, miRBase Family precursor

microRNAs (1):
rno-mir-137
